Set: Gallbladder Diseases
Species: Homo sapiens
Database: Harmonizome dataset dbGAP Gene-Trait Associations
Set type: trait
Association: gene-trait associations curated from genetic association studies
Measurement: genetic association by data aggregation from genome-wide association and other genetic association studies

Genes (7):
DPP4, NTM, RALA, ANKRD44, HS6ST3, PTPRT, FXR1
